GO term: asialoglycoprotein receptor activity
Species: Mus musculus
Database: Gene Ontology annotations
Description: Receiving an asialoglycoprotein, and delivering the asialoglycoprotein into the cell via endocytosis. An asialoglycoprotein is a plasma glycoproteins from which the terminal sialic acid residue on their complex carbohydrate groups has been removed. The asialoglycoprotein receptor recognizes the terminal galactose and N-acetylgalactosamine units of the asialoglycoprotein, the receptor-ligand complex is internalized and transported to a sorting organelle where disassociation occurs before the receptor is recycled to the cell membrane.
Identifier: GO:0004873
Parent terms: is a cargo receptor activity
Aspect: molecular function
Evidence codes: IEA electronic annotation; ISO sequence orthology

Genes annotated directly (1):
- Asgr1 (asialoglycoprotein receptor 1): enables, ISO; IEA
